GO term: tRNA (guanine-N7)-methylation
Species: Xenopus laevis
Database: Gene Ontology annotations
Description: The process whereby a guanine in a tRNA is methylated at the N7 position of guanine.
Identifier: GO:0106004
Parent terms: is a tRNA methylation; is a RNA (guanine-N7)-methylation
Aspect: biological process
Evidence codes: IEA electronic annotation; ISS sequence or structural similarity

Genes annotated directly (2):
- mettl1.L (methyltransferase 1, tRNA methylguanosine L homeolog): acts upstream of or within, ISS; IEA
- wdr4.S (WD repeat domain 4 S homeolog): acts upstream of or within, ISS; IEA
